Organism: Homo sapiens
Source: Enrichr library lncHUB lncRNA Co-Expression
Set type: genes whose expression correlates most with the named gene across public RNA-seq samples
Resource: https://amp.pharm.mssm.edu/lnchub/

Genes (100):
- ATP8B4 (ATPase phospholipid transporting 8B4 (putative))
- ARL17A (ARF like GTPase 17A)
- GOLGA8O (golgin A8 family member O)
- PRSS57 (serine protease 57)
- SPN (sialophorin)
- BIN2 (bridging integrator 2)
- ADGRE2 (adhesion G protein-coupled receptor E2)
- PARVG (parvin gamma)
- S100Z (S100 calcium binding protein Z)
- PLPPR3 (phospholipid phosphatase related 3)
- LINGO3 (leucine rich repeat and Ig domain containing 3)
- ARMH1 (armadillo like helical domain containing 1)
- ZNF852 (zinc finger protein 852)
- TSSK3 (testis specific serine kinase 3)
- TTC24 (tetratricopeptide repeat domain 24)
- TEC (tec protein tyrosine kinase)
- MYB (MYB proto-oncogene, transcription factor)
- PIK3R6 (phosphoinositide-3-kinase regulatory subunit 6)
- PLCB2 (phospholipase C beta 2)
- GAPT (GRB2 binding adaptor protein, transmembrane)
- GOLGA8K (golgin A8 family member K)
- SPDYE21 (speedy/RINGO cell cycle regulator family member E21)
- GOLGA8T (golgin A8 family member T)
- IGSF10 (immunoglobulin superfamily member 10)
- HOXA6 (homeobox A6)
- NPIPB9 (nuclear pore complex interacting protein family member B9)
- CCDC62 (coiled-coil domain containing 62)
- ARID1B (AT-rich interaction domain 1B)
- OR2L5 (olfactory receptor family 2 subfamily L member 5)
- GOLGA8M (golgin A8 family member M)
- RNF220 (ring finger protein 220)
- FUT7 (fucosyltransferase 7)
- RAB37 (RAB37, member RAS oncogene family)
- LAIR1 (leukocyte associated immunoglobulin like receptor 1)
- TSSK4 (testis specific serine kinase 4)
- DMXL2 (Dmx like 2)
- RGS18 (regulator of G protein signaling 18)
- ATG16L2 (autophagy related 16 like 2)
- GOLGA8Q (golgin A8 family member Q)
- CARD8 (caspase recruitment domain family member 8)
- ZNF70 (zinc finger protein 70)
- CD33 (CD33 molecule)
- GAB3 (GRB2 associated binding protein 3)
- RASGRP4 (RAS guanyl releasing protein 4)
- GOLGA8H (golgin A8 family member H)
- P2RX1 (purinergic receptor P2X 1)
- C3orf80 (chromosome 3 open reading frame 80)
- DOCK8 (dedicator of cytokinesis 8)
- PTPN7 (protein tyrosine phosphatase non-receptor type 7)
- GOLGA8J (golgin A8 family member J)
- ZNF169 (zinc finger protein 169)
- OR2G2 (olfactory receptor family 2 subfamily G member 2)
- MYO15B (myosin XVB)
- OR2G3 (olfactory receptor family 2 subfamily G member 3)
- ANKLE1 (ankyrin repeat and LEM domain containing 1)
- GOLGA8N (golgin A8 family member N)
- LYL1 (LYL1 basic helix-loop-helix family member)
- SPNS3 (SPNS lysolipid transporter 3, sphingosine-1-phosphate (putative))
- MSH5 (mutS homolog 5)
- ARRDC5 (arrestin domain containing 5)
- OGT (O-linked N-acetylglucosamine (GlcNAc) transferase)
- NFE2 (nuclear factor, erythroid 2)
- DPEP2 (dipeptidase 2)
- CCDC200 (coiled-coil domain containing 200)
- OR2AK2 (olfactory receptor family 2 subfamily AK member 2)
- CAT (catalase)
- TEX52 (testis expressed 52)
- TXK (TXK tyrosine kinase)
- PRAM1 (PML-RARA regulated adaptor molecule 1)
- ANKRD63 (ankyrin repeat domain 63)
- NPIPB5 (nuclear pore complex interacting protein family member B5)
- NPIPB8 (nuclear pore complex interacting protein family member B8)
- FLT3 (fms related receptor tyrosine kinase 3)
- C11orf21 (chromosome 11 open reading frame 21)
- TMEM71 (transmembrane protein 71)
- BAHCC1 (BAH domain and coiled-coil containing 1)
- TAS2R41 (taste 2 receptor member 41)
- NCKAP1L (NCK associated protein 1 like)
- RAB44 (RAB44, member RAS oncogene family)
- RNF24 (ring finger protein 24)
- PLEK (pleckstrin)
- RASGRP2 (RAS guanyl releasing protein 2)
- FAM186B (family with sequence similarity 186 member B)
- DYTN (dystrotelin)
- GOLGA8R (golgin A8 family member R)
- SEC31B (SEC31 homolog B, COPII component)
- MPHOSPH9 (M-phase phosphoprotein 9)
- C16orf54 (chromosome 16 open reading frame 54)
- TSPAN32 (tetraspanin 32)
- DOCK2 (dedicator of cytokinesis 2)
- GCSAML (germinal center associated signaling and motility like)
- NKX2-3 (NK2 homeobox 3)
- NUTM2G (NUT family member 2G)
- FAM117A (family with sequence similarity 117 member A)
- IRGM (immunity related GTPase M)
- EBLN2 (endogenous Bornavirus like nucleoprotein 2)
- HSH2D (hematopoietic SH2 domain containing)
- RUNX1 (RUNX family transcription factor 1)
- PRTN3 (proteinase 3)
- ADGRG5 (adhesion G protein-coupled receptor G5)

Set: LINC01475
